RBM20 (Homo sapiens): relations recorded in curated interaction databases

RBM20 interacts with ALG13 (BioGRID) [PMID 29395067]; B9D2 (IntAct/BioGRID) [PMID 26638075]; C8orf82 (BioGRID) [PMID 32877691]; CELF1 (BioGRID) [PMID 29395067]; CNOT9 (BioGRID) [PMID 29395067]; DAZL (BioGRID) [PMID 29395067]; DDA1 (BioGRID) [PMID 37689310]; DHX40 (BioGRID) [PMID 34079125]; EGLN3 (IntAct/BioGRID) [PMID 26972000]; EIF4A3 (BioGRID) [PMID 29395067]; ELAVL1 (BioGRID) [PMID 29395067]; EYA2 (IntAct/BioGRID) [PMID 27880917]; FAM120C (BioGRID) [PMID 29395067]; FHIP1B (IntAct) [PMID 34882091]; FUBP3 (BioGRID) [PMID 29395067]; GATA1 (IntAct/BioGRID) [PMID 35140242]; GATA3 (IntAct/BioGRID) [PMID 35140242]; HDAC1 (BioGRID) [PMID 34709266]; HNRNPA1 (BioGRID) [PMID 34079125]; KDM1A (BioGRID) [PMID 34709266]; KLF5 (IntAct/BioGRID) [PMID 35140242]; LNX1 (IntAct/BioGRID) [PMID 32296183]; NTAQ1 (IntAct/BioGRID) [PMID 32296183]; NUP35 (BioGRID) [PMID 32344865]; NXF1 (BioGRID) [PMID 29395067].
RBM20 interacts with PHF21A (BioGRID) [PMID 34709266]; PRRC2B (BioGRID) [PMID 29395067]; RCOR1 (BioGRID) [PMID 34709266]; SMG7 (BioGRID) [PMID 29395067]; SNRNP40 (BioGRID) [PMID 37689310]; SOX7 (IntAct) [PMID 35016035]; SP7 (IntAct/BioGRID) [PMID 35140242]; TIA1 (BioGRID) [PMID 29395067]; TLE3 (BioGRID) [PMID 37689310]; VIRMA (BioGRID) [PMID 29507755]; XRN2 (BioGRID) [PMID 29395067].